# 2-amino-4-hydroxy-6-hydroxymethyldihydropteridine diphosphokinase activity

Organism: Arabidopsis thaliana
Source: Gene Ontology annotations
Aspect: molecular function
Evidence codes: IBA biological aspect of ancestor; IDA direct assay; IEA electronic annotation

Catalysis of the reaction: 2-amino-4-hydroxy-6-hydroxymethyl-7,8-dihydropteridine + ATP = (2-amino-4-hydroxy-7,8-dihydropteridin-6-yl)methyl diphosphate + AMP + 2 H+.

Genes annotated directly (2):
- AT1G69190 (Dihydropterin pyrophosphokinase / Dihydropteroate synthase): enables, IDA PMID:17289662; IEA; IBA
- AT4G30000 (Dihydropterin pyrophosphokinase / Dihydropteroate synthase): enables, IEA; IBA

Identifier: GO:0003848
Synonyms: 2-amino-4-hydroxy-6-hydroxymethyldihydropteridine pyrophosphokinase activity
Parent terms: is a diphosphotransferase activity
